# MAPK11 (mitogen-activated protein kinase 11)

Organism: Homo sapiens
Source: KEA3, GTEx.coexp library
Content: genes co-expressed with the kinase across GTEx samples

Co-expressed genes (300):
GABRA2, PRRT1, KNDC1, WASF3, TCEAL5, FSD1, FRRS1L, RTN1, NOVA1, ADCY1, CALM1, GNG3, KIF3C, STX1B, SLC35F3, MGAT5B, GNAZ, NAT14, SNX32, NR2F1-AS1, EIF4E1B, NALF1, PURG, UNC13A, CACNA1B,
POU6F1, GABBR2, CHRNB2, LINC01750, FAM219A, AGAP2, IGSF21, CAMK2B, SYNGR3, AP3B2, KBTBD11, CNKSR2, TCEA2, SEPTIN3, TMEM59L, LINC00641, SNCB, ARL3, CPLX1, CNTNAP1, TMEM132A, AMER3, ATP1B2, CRMP1, TAGLN3,
B4GALNT4, NTM, APBA2, IQSEC3, EFR3B, NIM1K, SEMA4F, MAP1A, CELF5, SPTBN4, ANKRD13B, CLIP3, BRINP1, ACSL6, CACNG2, SYN1, LSAMP, TCEAL6, PDZD4, DLGAP3, PPP2R5B, NRSN2, PRKAR1B, KIAA0319, OLFM1,
CEND1, ASPNAT, SNPH, AAK1, STMN3, JAKMIP2, TSPAN7, BRSK1, CHST10, ABHD8, SYT11, ALDOC, GRIN1, NDRG4, RIPPLY2, MAPK8IP2, LRRTM2, PCNX2, REEP2, KIAA1549L, GPM6A, CASKIN1, WDR17, PABPC1L2A, BAIAP2-DT,
MGAT3, KRT222, KCNH3, ABHD14A, KLC2, GDAP1, VSTM2B, SHANK3, GPRIN1, ATP6V0A1, MEGF8, ANK2, TTC7B, TERF2IP, FBXO44, LINC02043, CPT1C, KIF1A, GDI1, RUNDC3A, ADD2, SLC12A5, ARK2C, ACTL6B, SYNGR1,
SYN2, PRR36, HSD11B1L, KLC1, ASTN1, KCNQ2, PRMT8, PIANP, CELF3, KCNT1, OPCML, HHIPL1, AGAP3, LMTK3, B4GALNT1, BEGAIN, CDK5R2, KIAA0513, ATP6V0E2, SNAP25-AS1, FAM168A, CDK5R1, SH3GL2, TMEM240, KCNIP4,
TTBK1, BEND6, CRB1, PGBD5, YPEL4, RNF208, GNB1, RPH3A, KIF5C, FBXO41, SNAP91, NMNAT2, HPCAL4, NOVA2, C20orf203, CTNND2, GDAP1L1, CACNG7, MAPRE3, NLGN2, GPR162, NAP1L2, GRIPAP1, SYP, PRRT3,
ATP2B2, SVOP, SLC25A22, LZTS3, JPH3, CIT, TCEAL2, RGS7, CLSTN3, ATP2B3, ASIC2, NDP, SHISA7, ARHGDIG, CCDC106, STX1A, AMPH, DIPK1B, DPYSL2, SULT4A1, MYT1L, NYAP1, SAMD14, FAM234B, SCAMP5,
PPP1R9B, MAPT, CACNB3, LGI1, CGREF1, SYT3, CRTC1, RAB6B, MAPK10, DNM1, ADGRB3, KCNJ9, SLC22A17, SLC1A3, RIMS3, VAMP2, MAP3K10, HECW1, GABBR1, FBLL1, ADGRB2, CNRIP1, APBB1, STXBP1, SPOCK2,
ATCAY, SV2B, DLG4, TRIM9, ASIC1, PALM, RALYL, TNK2, SIRPA, APBA1, PI4KA, RIMS4, KIF5A, GOLGA7B, CLSTN1, CTXN2, DCLK2, IQSEC2, ADGRL1, DPF1, SCG3, NPDC1, UNC5A, GNAO1, TTC9B,
ARHGAP44, ATP6V1G2, CELF4, MYO5A, KCNA2, ZDHHC22, BSN, USP11, PTPRA, ADGRB1, RHBDL1, SEMA6B, FAM171A2, MIR124-2HG, CPNE6, SNTG1, MORN4, LINC01284, NPM2, PDZD7, PAK5, APC2, SLC6A17, SRGAP3, RAB3A,
PHYHIP, CDH10, CADM2, CCDC184, SEPTIN5, TSPOAP1, CDIP1, DENND6B, RNFT2, PACSIN1, SV2A, CORO2B, DLGAP1, JPH4, LHFPL4, CA11, DEAF1, LRRC4B, HTR5A, CLEC2L, SCN2B, GABRB3, GRIA2, TRIM46, FAIM2
